muscle cell of A1-7 dorsal transverse muscle 1
Drosophila melanogaster, FlyBase phenotype annotations (phenotypic class, or the anatomical structure affected)

Any muscle cell (FBbt:00005074) that is part of some A1-7 dorsal transverse muscle 1 (FBbt:00058451).

Identifier: FBbt:00000625
Synonyms: A1-7 DT1 cell; A1-7 pet5 cell; muscle cell of A1-7 pleural external transverse 5
Parent terms: is a dorsal transverse muscle cell; is a A1-7 transverse muscle cell; is a larval external muscle cell; is a SN innervated muscle cell of A1-7; part of A1-7 dorsal transverse muscle 1
Child terms with annotated genes: muscle cell of abdominal 1 dorsal transverse muscle 1 (2); muscle cell of abdominal 2 dorsal transverse muscle 1 (3); muscle cell of abdominal 3 dorsal transverse muscle 1 (2); muscle cell of abdominal 4 dorsal transverse muscle 1 (2); muscle cell of abdominal 5 dorsal transverse muscle 1 (2); muscle cell of abdominal 6 dorsal transverse muscle 1 (2); muscle cell of abdominal 7 dorsal transverse muscle 1 (2)

Genes whose perturbation gives this phenotype (3):
- cdm (cadmus): cdm<BG02608> PMID:14602676
- slou (slouch): slou<286> PMID:10498687
- Poxm (Pox meso): Poxm<R361> PMID:17942482

Further genes annotated to more specific terms (3):
insc, tin, Ubx
